GO term: serine-type carboxypeptidase activity
Species: Bos taurus
Database: Gene Ontology annotations
Description: Catalysis of the hydrolysis of a single C-terminal amino acid residue from the C-terminus of a polypeptide chain by a catalytic mechanism that involves a catalytic triad consisting of a serine nucleophile that is activated by a proton relay involving an acidic residue (e.g. aspartate or glutamate) and a basic residue (usually histidine).
Identifier: GO:0004185
Synonyms: serine carboxypeptidase activity
Parent terms: is a carboxypeptidase activity; is a serine-type exopeptidase activity
Aspect: molecular function
Evidence codes: IBA biological aspect of ancestor; IEA electronic annotation

Genes annotated directly (4):
- CTSA (cathepsin A): enables, IEA; IBA
- CPVL (carboxypeptidase vitellogenic like): enables, IEA; IBA
- SCPEP1 (serine carboxypeptidase 1): enables, IEA
- PRCP (prolylcarboxypeptidase): enables, IEA
